Phenotype: abolished homologous chromosome movement at anaphase A
Species: Schizosaccharomyces pombe
Database: PomBase single-locus phenotype annotations
Description: A cellular process phenotype in which the homologous chromosomes do not migrate toward the spindle pole in spindle elongation phase I (anaphase A).
Identifier: FYPO:0008099
Parent terms: is a abnormal homologous chromosome segregation

Genes whose perturbation gives this phenotype (1):
- dam1 (DASH complex subunit Dam1): dam1delta (deletion, microscopy) PMID:33529549
